Gastroparesis
Homo sapiens, Harmonizome dataset DisGeNET Gene-Disease Associations

Link: https://www.disgenet.org/browser/0/1/0/C0152020
Set type: disease
Association: gene-disease associations curated from genetic association studies
Measurement: genetic association by data aggregation from genome-wide association and other genetic association studies

Genes (86):
KIT, ALB, GH1, SCN10A, HMOX1, ANO1, CSF1, NOS1, SLC25A4, PINK1, PDGFRA, SYMPK, MRC1, FOXF2, CCK, SON, APOE, FAAH, TWNK, GCG, GFAP, MT-CO1, SNCA, FOXF1, NPNT,
TAC1, GOLGA6A, TNF, PRKN, MT-CO3, IL6, NFE2L2, AFG2A, MT-ND1, DNAJC6, GLP1R, RRM2B, HCRTR1, MT-ND5, MLIP, MAPK8, HTR4, PODXL, TMEM70, RERE, MT-CO2, ARG1, IL1B, RETNLB, IRF2BPL,
OPRM1, MGAM, GABPA, ATP7A, SOX6, SELENON, STS, FAS, MLN, CD160, DUSP1, SRF, VPS13C, AMBP, SI, GPR55, EHMT1, CLASP1, PARK7, HTRA2, MT-ND6, PAEP, PRL, TYMP, B3GAT1,
CCR9, ABL2, AK6, LRRK2, UCHL1, RCBTB1, POLG2, POLG, MT-ND4, CHAT, GHSR
